Set: TG(18:1(11Z)/22:5(7Z,10Z,13Z,16Z,19Z)/20:4(5Z,8Z,11Z,14Z))
Species: Homo sapiens
Database: Harmonizome dataset HMDB Metabolites of Enzymes
Link: http://www.hmdb.ca/metabolites/HMDB49649
Set type: metabolite
Association: protein-metabolite associations by manual literature curation
Measurement: association by literature curation

Genes (34):
LIPE, APOB, SLC27A1, MOGAT2, CES1, APOA5, LPL, DGAT2, MOGAT1, CPT1A, CPT2, MOGAT3, APOA4, PNLIPRP2, MGLL, P4HB, CPT1B, CEL, DGAT1, PNPLA4, APOE, APOC3, APOA1, LIPC, CETP,
LIPG, CD36, PNLIPRP1, LIPF, MTTP, PNPLA3, PNLIP, LIPA, PLB1
